# positive regulation of glycogen biosynthetic process

Organism: Xenopus laevis
Source: Gene Ontology annotations
Aspect: biological process
Evidence codes: ISS sequence or structural similarity

Any process that activates or increases the frequency, rate or extent of the chemical reactions and pathways resulting in the formation of glycogen.

Genes annotated directly (1):
- gck.L (glucokinase (hexokinase 4) L homeolog): acts upstream of or within, ISS

Identifier: GO:0045725
Synonyms: positive regulation of glycogen anabolism; positive regulation of glycogen biosynthesis; positive regulation of glycogen formation; positive regulation of glycogen synthesis; up regulation of glycogen biosynthetic process; up-regulation of glycogen biosynthetic process
Parent terms: is a regulation of glycogen biosynthetic process; is a positive regulation of macromolecule biosynthetic process; is a positive regulation of glycogen metabolic process
Regulates: positively regulates glycogen biosynthetic process
